Organism: Rattus norvegicus
Source: miEAA, GO Annotations indirect mature

microRNAs (9):
- rno-miR-144-3p
- rno-miR-181c-5p
- rno-miR-199a-5p
- rno-miR-21-5p
- rno-miR-24-3p
- rno-miR-27a-3p
- rno-miR-29a-3p
- rno-miR-344b-1-3p
- rno-miR-350

microRNA set: cellular response to lipoteichoic acid (GO:0071223)
